Organism: Rattus norvegicus
Source: Rat Genome Database Pathway Ontology annotations
Evidence codes: IEP expression pattern

Genes annotated directly (1):
- Serpine1 (serpin family E member 1): IEP PMID:12669121

Further genes annotated to more specific terms (92):
Abcb1a, Abcg2, Adm, Adora2a, Akt1, Aldoa, Aldoart2, Apex1, Arnt, Arnt2, Bhlhe40, Bhlhe41, Bnip3, Ca9, Cited2, Cops5, Cp, Creb1, Crebbp, Cul2, Cxcl12, Cxcr4, Edn1, Efna1, Egln1,
Egln2, Egln3, Eif3e, Elk1, Elob, Eloc, Eng, Eno1, Ep300, Epas1, Epo, Ets1, Fech, Flt1, Fos, Furin, Fxn, Gata2, Gck, Hdac7, Hif1a, Hif1an, Hif3a, Hk1, Hk2,
Hmox1, Hnf4a, Id2, Igfbp1, Itgb2, Jun, Kdr, Ldha, Lep, Mcl1, Mmp14, Ncoa1, Ncoa2, Ndrg1, Nos2, Npm1, Nt5e, Os9, Pfkfb3, Pfkl, Pgk1, Pgm1, Pkm, Plin2, Pou5f1,
Rack1, Rbx1, Sat1, Sat2, Sirt1, Slc11a2, Slc2a1, Smad3, Smad4, Sp1, Tert, Tf, Tff3, Tfrc, Twist1, Vegfa, Vhl

Pathway: oxygen homeostasis pathway
The pathways involved in responding to changes in and maintenance of adequate oxygen levels.
Identifier: PW:0000356
Parent terms: is a inorganic chemical homeostasis pathway
Child terms with annotated genes: hypoxia inducible factor pathway (93); altered oxygen homeostasis pathway (1)
